Organism: Homo sapiens
Source: Human Protein Atlas

Genes (804):
TRHR OR13C2 OR5L2 OR14I1 P2RY1 RXFP1 NPY4R TAS1R2 ADGRL3 CXCR1 MAS1L OR4F29 GPR33 GPR61 OR2H1 HCRTR2 TAS2R4 OR52K1 PLCB1 GRM7 OR6F1 IRS2 GRPR OR6B1 OR5M3
OR1A2 OR6C65 OR4D6 TAS2R16 HTR6 OPRM1 GNAI1 OR11A1 GPR162 OR2J3 CELSR2 S1PR2 OR2AE1 OR51S1 GPRC5A OPRL1 GPR139 GNB4 OR5H14 OR5W2 OR4N2 MTNR1A OR4M2B OR13C4 OR51B6
OR51A7 MRGPRG LTB4R OPRD1 CYSLTR1 FFAR2 OR13G1 TAS2R19 OR10A3 ADORA3 OR5D13 ADGRG5 OR6A2 ADRA2A TAS2R5 FZD10 OR2T27 OR2AJ1 MRGPRX3 TACR3 PTH1R GNG14 OR1K1 UTS2R TAAR9
MLNR OR10Q1 OR2A12 GPR27 PLCL1 OR5B2 OR6C76 FFAR1 CCRL2 OR8K3 OR8H3 TAS2R31 SSTR4 CCR5 OPN5 SCTR NTSR1 GNB3 GPR156 OR2D2 GRM3 TAS2R38 OR4F6 HTR1F GNAO1
OR2T2 OR52L1 OR4N5 GPR174 OR8B12 MAS1 OR56A5 TAS2R43 RRH OR5H15 OR6N1 OR5D16 SMO RGR GNG13 OR6C2 OPN1MW3 FFAR4 OR4C15 LTB4R2 SSTR1 CRHR1 PROKR2 GNA11 GPR171
OR14C36 MC3R OR4C3 OR1M1 OPRK1 GALR2 GPR34 GPR82 OR2AG1 GPR17 ACKR3 OXGR1 FPR3 GPR3 CCR9 GNA12 ADGRE1 GPBAR1 P2RY4 CSPG4 OR10H3 OR10H2 OR4P4 ADGRG3 LHCGR
OR2B6 OR10X1 GPR148 OR51Q1 TAAR2 OR5B21 SSTR2 OR4D10 OR5AC2 OR4D1 OR51D1 HCAR1 OR2A2 OR5M10 CASR HRH2 GPR161 OR2V1 OR4C11 OR9A4 OR2B11 ADGRL4 GNB5 GPR75 OR1Q1
GHRHR OR2T33 OR5C1 OR4C16 OR2F2 OR2Y1 OR8U1 OR51B4 PLCH2 VN1R4 OR5AP2 BDKRB2 OR2T34 EDNRA OR4S2 TACR1 GALR1 HTR2A MRGPRE GPR32 OR2A4 OR51A2 OR2L2 FZD6 CHRM2
TAS1R3 OR2T5 MC5R CCR8 OR7D4 OR10P1 OR10H4 OR2T6 PLCD3 GNG2 GPR37 GHSR GNAL ADGRG4 GPRC5B OR7C2 OR4S1 PLCD1 OR7G3 GNAS OR5F1 OR2M2 OR13C5 GPR84 GPR55
RHO OR9I1 OR2C1 GNGT1 OR2C3 HRH1 GPR35 OR7D2 XCR1 GPR37L1 OR52W1 OR2A5 OR4K15 PLCB2 ADGRB1 OR52E8 GNG7 PLCZ1 OR10A2 TAS2R50 LPAR5 GNB2 OR8D4 OR8U3 LPAR2
OPN3 PTGER4 TAS2R20 OR2H2 PLCD4 IRS1 OR51I1 ACKR1 OR10C1 VN1R2 OR2A25 OR7G1 OR52A5 CHRM1 TAS2R7 HTR2B PTGER3 OR2A14 DRD1 OR4F17 CALCRL CCKBR OR1E2 F2RL3 GPR176
ADRB2 OR2B3 OR4A5 GABBR1 P2RY11 OR8B3 OR10J5 LGR4 APLNR RXFP2 OR14A16 ADGRG6 NPY5R GNG10 GPR31 P2RY13 OR2Z1 ADGRB3 OR5B3 GLP1R OR4D9 OR14J1 OR5P2 OR2AT4 OR2J1
LPAR1 CCR2 AVPR1A OR51E1 CXCR4 OR10AG1 NPBWR1 S1PR1 DRD3 GPR151 OR1L4 NPY4R2 S1PR3 FZD3 OR8D1 S1PR4 OR52J3 OR5T1 OR2M4 CELSR3 GRM1 SSTR3 OR1C1 OR5A1 OR13C9
HCAR3 OR52A1 OR5AN1 MC4R OR51F2 TAAR6 MCHR1 PTGIR VN1R1 OR6V1 FZD4 GPR6 P2RY12 CCR7 GRM4 GNG11 GPR18 OR6C4 GPR65 ADGRA1 OR9G1 OR8B4 OPN1MW OR4E1 GPR158
OR10G3 OR4K13 MC2R PTGFR OR2F1 SUCNR1 OR6Y1 FPR2 OR5H6 OR4K5 FPR1 GPR63 GPR141 PTGDR ADGRE2 OR7A10 GPR22 TAS2R8 GNG12 LPAR3 OR52E2 OR2A7 OR2T3 OR51B2 OR8K1
OR4K2 GPR153 OR10V1 HTR2C OR2AG2 GPR62 TSHR OR1F1 OR8K5 OR5B17 EDNRB OR51L1 NTSR2 GIPR ADGRG1 ADRA2B ADORA1 OR5D14 GNAT3 OR4L1 GPR21 GNA14 GPR87 FZD1 ACKR5
GNG3 C3AR1 OR11H12 OR5AR1 C5AR2 OR51G1 ADCYAP1R1 OR11H6 OR6C70 OR52K2 OR2T29 GNB1 OR6J1 HTR7 OR10K2 OR4C46 OR1J4 OR1I1 GPR15 OR10A7 OR52M1 OR7G2 BDKRB1 ADORA2B NPFFR1
GCGR OR2M3 GNAT2 OR7C1 OR1A1 GPR50 CCR3 OR10G8 GPR149 OR13C8 OR10G2 OR5D18 OR6C3 GPR52 GNAI3 OR2M5 C5AR1 OR4C12 OR14K1 MRGPRX4 OR52D1 OR4F16 TBXA2R TAS2R14 OR5I1
OPN1MW2 OR11L1 GPR78 OR10D3 OR5K2 OR52E4 MRGPRX2 F2RL2 GRM5 OR8J3 GNG5 VIPR1 DRD4 RXFP3 OR8J1 NMUR2 SSTR5 TAS1R1 GLP2R CCR1 OR10G4 PTGER1 OR52R1 PLCXD2 TAS2R42
HTR1A GPR173 OXER1 OR4D2 OR6B3 GRM6 OR1B1 OR1L1 OR4A47 OR2T35 ADGRV1 GPR101 MRGPRD P2RY10 GPR20 GPR12 GALR3 OR1N1 ADRA1B OR1L8 OR52N5 OPN1SW OPN4 PROKR1 OR9A2
NPSR1 OR12D2 OR5K1 OR2T11 GPR132 TAS2R40 OR2T8 DRD5 OR8I2 HRH3 MRGPRX1 PLCG1 PLCL2 GPRC5D OR4N4 OR2AP1 GPR85 HCAR2 TAS2R39 NMUR1 OR5K4 LPAR4 GNAQ GPR152 OR8D2
OR5A2 PLCE1 OR1L6 PLCB4 OR4K17 ADGRE5 OR7A5 GABBR2 GPR135 TAAR8 AGTR1 NMBR OR1G1 HTR1E OR14A2 QRFPR OR6M1 OR5M8 OR9Q2 OR2A42 CRHR2 OR5M9 OR4C5 ADGRL1 TACR2
OR52B6 HTR5A OR4B1 KISS1R OR3A1 OR10T2 OR52E6 GNG8 AVPR2 PLCB3 FZD9 OPN1LW MC1R F2R OR7A17 PTGER2 TAS2R10 MTNR1B AGTR2 OR4F21 OR5K3 GPR88 TAS2R9 GPR157 OR8B8
OR1D5 TAS2R41 GNA15 OR6C6 OR2L5 OR2D3 OR4N4C FSHR ADGRE3 OR51G2 OR2S2 HCRTR1 OR10K1 NPFFR2 ADGRB2 OR8H2 PRLHR GRM2 GPR119 OR8A1 GPR68 TAS2R60 OR52N1 ADRA2C OR52I1
OR6S1 HRH4 OR13F1 GPR42 F2RL1 OR2L8 OR8H1 GNRHR GPR25 GPR183 FZD5 TAS2R3 OR5M11 OR7E24 GNA13 P2RY14 OR4K1 GNAZ GRM8 ADGRF4 OR10H1 NPBWR2 OR4X1 OR5H1 OR5AS1
OR6C75 OR52N4 CXCR2 CCR4 TAS2R1 OR51B5 ADRB3 CHRM4 P2RY6 OR1E1 P2RY2 GPR83 GPRC6A GNAI2 OR2L3 CHRM5 TAAR1 S1PR5 NPY2R OR10A6 DRD2 ADGRF5 OR4X2 OR2L13 OR2G2
OR56A4 OR2G3 ADGRF1 OR4A16 GPR39 OR5B12 OR4K14 OR1J2 GPR45 TAS2R13 OR10AD1 CYSLTR2 OR56B1 OR10A4 OR6C74 ADGRF3 OR51M1 HTR4 TAAR5 OR5L1 ADGRD1 CXCR5 OR5H2 OR52E5 OR51E2
MRGPRF PTH2R OR56B4 OR6C68 OR2K2 CXCR3 GPR146 FZD2 OR2M7 OR4C13 GPER1 LPAR6 TAS2R30 OR4D5 OR5AU1 OR52N2 OR10Z1 OR2J2 OR5V1 OR51T1 CCR10 HTR1B OR10G6 ADRA1A OR52H1
OR5P3 GPR4 GPR19 OR12D3 ADGRG7 OR10W1 OR6C1 OR51I2 PTGDR2 GNAT1 OR10J1 OR2A1 GPRC5C ACKR4 OR2G6 OR10H5 OR2B2 AVPR1B OR52B4 PLCG2 OR4F3 OR8B2 GPR150 MCHR2 CXCR6
OR10A5 FZD7 OR13J1 ADRB1 OR6X1 ADRA1D BRS3 OR5J2 OR6K3 RXFP4 OR10G9 LGR5 VIPR2 ADGRG2 OR13A1 GPR142 TAS2R46 OR2W1 OR56A3 FZD8 CMKLR1 OR5AK2 CMKLR2 CX3CR1 OR51F1
OR4M2 OR4D11 OR2T10 ACKR2 OR4F15 GNGT2 OR1N2 CHRM3 OR2V2 OR6B2 CCR6 OR4M1 OR51A4 OR9Q1 OR6K2 OR6Q1 TFRC ADGRA3 CELSR1 OR5M1 OR2W3 OXTR CNR2 OR6N2 OR6P1
OR1L3 LGR6 ADGRL2 OR13H1 GPR26 CCKAR NPY1R HTR1D GNG4 GPR143 OR10G7 ADORA2A OR1D2 OR8G1 PLCXD3 PTAFR OR52B2 GPR160 CNR1 FFAR3 OR2T12 PLCH1 ADGRA2 OR6T1 IRS4
OR11H2 P2RY8 OR4C6 OR1J1

Gene class: Transducer
